# heterochromatin formation

Organism: Bos taurus
Source: Gene Ontology annotations
Aspect: biological process
Evidence codes: IBA biological aspect of ancestor; IEA electronic annotation; ISS sequence or structural similarity

An epigenetic gene silencing mechanism in which chromatin is compacted into heterochromatin, resulting in a chromatin conformation refractory to transcription. This process starts with heterochromatin nucleation, its spreading, and ends with heterochromatin boundary formation.

Genes annotated directly (5):
- SUV39H2 (SUV39H2 histone lysine methyltransferase): involved in, ISS
- UHRF1 (ubiquitin like with PHD and ring finger domains 1): involved in, ISS
- SUV39H1 (SUV39H1 histone lysine methyltransferase): involved in, IEA; ISS
- TNP1 (transition protein 1): involved in, ISS; IEA
- HMGA2 (high mobility group AT-hook 2): involved in, ISS

Genes annotated directly: involved in, IBA (26):
- A0A3Q1LMY1
- A0A3Q1LTV2
- BAP1 (BRCA1 associated deubiquitinase 1)
- CBX1 (chromobox 1)
- CBX3 (chromobox 3)
- EED (embryonic ectoderm development)
- EZH1 (enhancer of zeste 1 polycomb repressive complex 2 subunit)
- H2AC10 (H2A clustered histone 10)
- H2AC12 (H2A clustered histone 12)
- H2AC20 (H2A clustered histone 20)
- H2AC21 (H2A clustered histone 21)
- H2AC6 (H2A clustered histone 6)
- H2AJ (H2A.J histone)
- H2AL3 (H2A.L variant histone 3)
- H2AZ1 (H2A.Z variant histone 1)
- H2AZ2 (H2A.Z variant histone 2)
- HDAC1 (histone deacetylase 1)
- HDAC8 (histone deacetylase 8)
- KMT5A (lysine methyltransferase 5A)
- LMNA (lamin A/C)
- LMNB2 (lamin B2)
- LOC524236 (histone H2A type 1-B)
- LOC614881 (histone H2A type 3)
- P0C0S9
- SMARCA4 (SWI/SNF related, matrix associated, actin dependent regulator of chromatin, subfamily a, member 4)
- SMARCAD1 (SWI/SNF-related, matrix-associated actin-dependent regulator of chromatin, subfamily a, containing DEAD/H box 1)

Genes annotated directly: involved in, IEA (10):
SIRT1, RB1, SPTY2D1, DOT1L, SIN3A, KMT2D, BAHD1, SMARCA5, G2E3, HDAC2

Complexes and other annotated entities (7):
- lncRNA (ENSBTAG00000052715.1): involved in, IEA
- sRNA (ENSBTAG00000051148.1): involved in, IEA
- sRNA (ENSBTAG00000051607.1): involved in, IEA
- sRNA (ENSBTAG00000051644.1): involved in, IEA
- sRNA (ENSBTAG00000052501.1): involved in, IEA
- sRNA (ENSBTAG00000053548.1): involved in, IEA
- sRNA (ENSBTAG00000053825.1): involved in, IEA

Further genes annotated to more specific terms (51):
- KAT8 (lysine acetyltransferase 8)
- TDRD9 (tudor domain containing 9)
- TNRC18 (trinucleotide repeat containing 18)
- RRP8 (ribosomal RNA processing 8)
- TRIM28 (tripartite motif containing 28)
- BEND3 (BEN domain containing 3)
- SMYD5 (SMYD family member 5)
- LRIF1 (ligand dependent nuclear receptor interacting factor 1)
- LOC532022 (E3 ubiquitin-protein ligase RLIM-like)
- ATF7IP (activating transcription factor 7 interacting protein)
- SIRT6 (sirtuin 6)
- METTL3 (methyltransferase 3, N6-adenosine-methyltransferase complex catalytic subunit)
- SMCHD1 (structural maintenance of chromosomes flexible hinge domain containing 1)
- PIWIL1 (piwi like RNA-mediated gene silencing 1)
- MORC2 (MORC family CW-type zinc finger 2)
- ZNFX1 (zinc finger NFX1-type containing 1)
- SPOCD1 (SPOC domain containing 1)
- PCGF5 (polycomb group ring finger 5)
- TDRD3 (tudor domain containing 3)
- ZNF512 (zinc finger protein 512)
- MBD2 (methyl-CpG binding domain protein 2)
- ARB2B (ARB2 cotranscriptional regulator A)
- SUZ12 (SUZ12 polycomb repressive complex 2 subunit)
- C18H19orf84 (chromosome 18 C19orf84 homolog)
- RBM15B (RNA binding motif protein 15B)
- DNMT3L (DNA methyltransferase 3 like)
- PIWIL2 (piwi like RNA-mediated gene silencing 2)
- H1-2 (H1.2 linker histone, cluster member)
- CENPV (centromere protein V)
- TDRD5 (tudor domain containing 5)
- DAXX (death domain associated protein)
- FKBP6 (FKBP prolyl isomerase family member 6 (inactive))
- RBM15 (RNA binding motif protein 15)
- LOC521092 (E3 ubiquitin-protein ligase RLIM)
- HDAC3 (histone deacetylase 3)
- DNMT3A (DNA methyltransferase 3 alpha)
- PCGF3 (polycomb group ring finger 3)
- ATRX (ATRX chromatin remodeler)
- PPM1D (protein phosphatase, Mg2+/Mn2+ dependent 1D)
- ARB2A (ARB2 cotranscriptional regulator A)
- RIF1 (replication timing regulatory factor 1)
- LBR (lamin B receptor)
- TASOR (transcription activation suppressor)
- G3N223
- HAT1 (histone acetyltransferase 1)
- TRIP12 (thyroid hormone receptor interactor 12)
- DDX4 (DEAD-box helicase 4)
- SETDB1 (SET domain bifurcated histone lysine methyltransferase 1)
- HELLS (helicase, lymphoid specific)
- SPEN (spen family transcriptional repressor)
- SIRT2 (sirtuin 2)

Identifier: GO:0031507
Synonyms: chromatin silencing; chromatin-mediated silencing; establishment of heterochromatin architecture; heterochromatin assembly
Parent terms: is a cellular component assembly; is a negative regulation of gene expression, epigenetic; is a heterochromatin organization
Child terms with annotated genes: dosage compensation by inactivation of X chromosome (13); regulatory ncRNA-mediated heterochromatin formation (14); heterochromatin boundary formation (1); facultative heterochromatin formation (9); constitutive heterochromatin formation (35)
